Organism: Rattus norvegicus
Source: Alliance of Genome Resources disease annotations
Evidence codes: IEA electronic annotation; IEP expression pattern

Associated genes (12):
- Acsm3 (acyl-CoA synthetase medium-chain family member 3): implicated via orthology, IEA based on Acsm3 (Mmu)
- Ctf1 (cardiotrophin 1): implicated via orthology, IEA based on Ctf1 (Mmu)
- Ddx17 (DEAD-box helicase 17): implicated via orthology, IEA based on DBP2 (Sce)
- Ddx5 (DEAD-box helicase 5): implicated via orthology, IEA based on DBP2 (Sce)
- Gucy2c (guanylate cyclase 2C): implicated via orthology, IEA based on Gucy2c (Mmu)
- Lep (leptin): implicated via orthology, IEA based on Lep (Mmu)
- Neil1 (nei-like DNA glycosylase 1): implicated via orthology, IEA based on Neil1 (Mmu)
- Pparg (peroxisome proliferator-activated receptor gamma): implicated via orthology, IEA based on Pparg (Mmu)
- Ppargc1a (PPARG coactivator 1 alpha): marker, IEP PMID:23320128
- Prkci (protein kinase C, iota): implicated via orthology, IEA based on Prkci (Mmu)
- Sirt3 (sirtuin 3): implicated via orthology, IEA based on Sirt3 (Mmu)
- Slc2a9 (solute carrier family 2 member 9): implicated via orthology, IEA based on Slc2a9 (Mmu)

Further genes annotated to more specific terms (11):
Atp2a2 Bax Bcl2 Cela2a Dyrk1b Enpp1 Fadd Fas Lpl Tmem18 Tp53inp1

Disease: abdominal obesity-metabolic syndrome
A syndrome that is characterized by abdominal obesity, blood lipid disorders, inflammation, insulin resistance or full-blown diabetes, and increased risk of developing cardiovascular disease.
Identifier: DOID:0060611
Parent terms: is a autosomal dominant disease; is a Metabolic Syndrome; is a Abdominal Obesity
Child terms with annotated genes: abdominal obesity-metabolic syndrome 3 (1); abdominal obesity-metabolic syndrome 4 (1); abdominal obesity-metabolic syndrome 1 (10)
